methylthiotransferase activity
Rattus norvegicus, Gene Ontology annotations

Catalysis of the addition of a methylthioether group (-SCH3) to a nucleic acid or protein acceptor.

Identifier: GO:0035596
Synonyms: MTTase
Parent terms: is a alkylthioltransferase activity
Child terms with annotated genes: tRNA-2-methylthio-N(6)-dimethylallyladenosine(37) synthase activity (1); tRNA (N(6)-L-threonylcarbamoyladenosine(37)-C(2))-methylthiotransferase activity (1)
Aspect: molecular function
Evidence codes: IEA electronic annotation

Genes annotated directly (2):
- Cdkal1 (CDKAL1 threonylcarbamoyladenosine tRNA methylthiotransferase): enables, IEA
- Cdk5rap1 (CDK5RAP1 mitochondrial tRNA methylthiotransferase): enables, IEA
